# Pseudovaginal Perineoscrotal Hypospadias

Organism: Rattus norvegicus
Source: Rat Genome Database disease ontology annotations
Evidence codes: ISO sequence orthology

Genes annotated directly (3):
- Sox9 (SRY-box transcription factor 9): ISO from ClinVar
- Chd7 (chromodomain helicase DNA binding protein 7): ISO from ClinVar PMID:25741868
- Srd5a2 (steroid 5 alpha-reductase 2): ISO from OMIM; ISO from ClinVar PMID:10564874; ISO from CTD PMID:7554313

Identifier: DOID:9001561
Synonyms: 3-OXO-5 ALPHA-STEROID DELTA 4-DEHYDROGENASE DEFICIENCY; 5-Alpha Reductase Deficiency; Familial Incomplete Male Pseudohermaphroditism, Type 2; Male Pseudohermaphroditism due to 5-Alpha-Reductase Deficiency; PPSH; Steroid 5-Alpha-Reductase Deficiency
Parent terms: is a hypospadias; is a steroid inherited metabolic disorder; is a 46, XY Disorders of Sex Development
